# Adrenocortical cells in Adrenal

Organism: Homo sapiens
Source: Enrichr library Descartes Cell Types and Tissue 2021
Set type: marker genes of a cell type
Resource: https://descartes.brotmanbaty.org/bbi/human-gene-expression-during-development/

Genes (12):
- DUSP5P1 (dual specificity phosphatase 5 pseudogene 1)
- CEACAM8 (CEA cell adhesion molecule 8)
- RNU6-372P
- C1QTNF1-AS1 (C1QTNF1 antisense RNA 1)
- SDIM1 (stress responsive DNAJB4 interacting membrane protein 1)
- SNORA11B (small nucleolar RNA, H/ACA box 11B)
- RNU6-56P (RNA, U6 small nuclear 56, pseudogene)
- CYP4F35P (cytochrome P450 family 4 subfamily F member 35, pseudogene)
- RNU6-944P (RNA, U6 small nuclear 944, pseudogene)
- LIMS4 (LIM zinc finger domain containing 4)
- RGS8 (regulator of G protein signaling 8)
- SRGAP3-AS2 (SRGAP3 antisense RNA 2)
